ketone metabolic process
Mus musculus, Gene Ontology annotations

The chemical reactions and pathways involving any of a class of organic compounds that contain the carbonyl group, CO, and in which the carbonyl group is bonded only to carbon atoms, as carried out by individual cells. The general formula for a ketone is RCOR, where R and R are alkyl or aryl groups.

Identifier: GO:0042180
Synonyms: ketone metabolism
Parent terms: is a metabolic process
Child terms with annotated genes: menaquinone metabolic process (2); methylglyoxal metabolic process (8); aldosterone metabolic process (5); cortisol metabolic process (8); ketone biosynthetic process (36); ketone catabolic process (15); vitamin K metabolic process (10); progesterone metabolic process (14); daunorubicin metabolic process (8); doxorubicin metabolic process (8); brexanolone metabolic process (2); quinone metabolic process (21)
Aspect: biological process
Evidence codes: IEA electronic annotation; IMP mutant phenotype; ISO sequence orthology; ISS sequence or structural similarity

Genes annotated directly (4):
- Fabp1 (fatty acid binding protein 1, liver): acts upstream of or within, IMP (occurs in liver) PMID:14656998
- Cyp21a1 (cytochrome P450, family 21, subfamily a, polypeptide 1): involved in, IEA
- Nmt1 (N-myristoyltransferase 1): involved in, IEA; ISO
- Dhrs4 (dehydrogenase/reductase 4): involved in, ISS

Genes annotated directly: involved in, ISO (5):
- Cyp2b10 (cytochrome P450, family 2, subfamily b, polypeptide 10)
- Cyp2b13 (cytochrome P450, family 2, subfamily b, polypeptide 13)
- Cyp2b19 (cytochrome P450, family 2, subfamily b, polypeptide 19)
- Cyp2b23 (cytochrome P450, family 2, subfamily b, polypeptide 23)
- Cyp2b9 (cytochrome P450, family 2, subfamily b, polypeptide 9)

Further genes annotated to more specific terms (72):
Adh4, Afp, Aifm2, Akr1a1, Akr1b1, Akr1c13, Akr1c18, Akr1c19, Akr1c21, Akr1c6, Aldoa, Bdh1, Cacna1h, Cbr1, Cbr1b, Cbr3, Cbr4, Coq2, Coq3, Coq4, Coq5, Coq6, Coq7, Coq8a, Coq8b,
Coq9, Cyp11a1, Cyp11b1, Cyp11b2, Cyp17a1, Cyp19a1, Cyp46a1, Cyp4f15, Dapl1, Dhrs9, Ednrb, Fdx2, Fdxr, Gatd1, Ggcx, Glo1, Hagh, Haghl, Hmgcr, Hsd11b2, Hsd17b1, Hsd17b10, Hsd17b3, Hsd17b6, Hsd3b1,
Inhba, Ndufa9, Nqo1, Nqo2, Oxct1, Park7, Pdss1, Pdss2, Pnkd, Rdh8, Rtn4ip1, Scnn1b, Scp2, Sirt6, Srd5a1, Srd5a2, Stard3, Stat5b, Tpi1, Ubiad1, Vkorc1, Vkorc1l1
